# peroxisome fission

Organism: Candidozyma auris
Source: Gene Ontology annotations
Aspect: biological process
Evidence codes: IEA electronic annotation

The division of a mature peroxisome within a cell to form two or more separate peroxisome compartments.

Genes annotated directly (3):
- CJI97_001061: acts upstream of or within, IEA
- CJI97_000397: acts upstream of or within, IEA
- B9J08_001041: acts upstream of or within, IEA

Identifier: GO:0016559
Synonyms: peroxisome division; peroxisome proliferation
Parent terms: is a organelle fission; part of peroxisome organization
